# gingerol

Organism: Homo sapiens
Source: Harmonizome dataset CTD Gene-Chemical Interactions
Set type: chemical
Association: gene-chemical associations by manual literature curation
Measurement: association by literature curation

A beta-hydroxy ketone that is 5-hydroxydecan-3-one substituted by a 4-hydroxy-3-methoxyphenyl moiety at position 1; believed to inhibit adipogenesis. It is a constituent of fresh ginger. (Chemical Entities of Biological Interest Ontology, CHEBI_10136)

Genes (46):
PRKCE, NFKB1, JUN, CCND1, XIAP, GDF15, NFKBIA, APAF1, SLC2A4, CFLAR, CASP8, PTGS2, IRS1, IRS2, BAX, CTNNB1, NOS2, CAT, ABCB1, TNF, CASP9, PARP1, SOD1, ADIPOQ, BID,
MMP2, RELA, BIRC5, PPARG, FAS, CASP3, GSK3B, ATF2, MAP2K4, CDK4, SOD2, TNFRSF10B, TNFSF10, FN1, MMP9, TP53, BCL2, RB1, KLKB1, LEP, CYP3A4

Link: http://ctdbase.org/detail.go?type=chem&acc=C007845
